Organism: Homo sapiens
Source: Enrichr library Rummagene transcription factors
Set type: gene sets mined from supplementary tables of open-access papers
Resource: https://rummagene.com/

Genes (137):
ZNF382, PAQR7, POLB, CLIC6, SERPINC1, IFNL3, ETFRF1, ULBP3, KCNA2, KLHL10, SPAG8, DHRS2, RASSF8, DIP2B, ALCAM, MARCO, PLA2G4C, GP1BB, ELMOD1, SIGLEC5, IL12RB2, CDRT4, PFN2, ERBB2, LYRM2,
ZNF562, AGMAT, CCL2, SNIP1, PRDX3, ADORA3, DDHD1, ST3GAL4, TIRAP, THBS1, GSTT2B, USP12, CD300C, SERPINA3, HSD11B1, SLAIN2, TMED5, SF1, CFAP65, ARL6, SLC5A3, ZNF670, CYP2F2P, CCL19, ARHGEF11,
KLRG1, CRYBB2, SEMA5B, CP, GJC1, SLC9B2, ULBP2, UEVLD, CYP2F1, SLC6A17, NXPH3, ECH1, PRSS36, ZNF266, BTBD16, PSPH, H2AC8, RLN2, ABCA4, CHI3L1, BLZF1, TCEAL7, IL27, CPN1, PIWIL2,
ITGB3BP, RLN1, ESPNL, PARD6B, GAS2L2, CLEC2L, GSTT2, PEG3, CSF2RA, CCDC122, CCL26, EPHA3, NSUN7, SKIL, SOS1, PF4, CHIC1, OPTC, DYNLT2, KCNJ5, LRRC36, RAX, IFNL2, ADAMTS10, CNTN4,
CENPN, ASPHD1, TSPAN8, IFNL1, FAM76A, DMC1, ULBP1, ZNF561, NFYB, VNN1, ZNF638, TNMD, PARL, MTTP, PRL, OR51A7, STAC, PSCA, ABHD12B, SIGLEC14, PDE6G, H2AC4, LRRC19, GK5, FGF1,
TMEM135, ZNF277, DIS3, CATSPERT, BOD1L1, PTK6, IFT57, CRTAC1, MICAL2, PF4V1, ITGA2B, MAPK8IP1

Gene list: PMC3046820-supp Db10-1270 DB101270SupplementaryData2.xls-Table 2S Adioose AA Vs EA-Unnamed 1 TEAD1
Study: PMC3046820
